Disease: autosomal recessive nonsyndromic deafness 16
Species: Xenopus laevis
Database: Alliance of Genome Resources disease annotations
Description: An autosomal recessive nonsyndromic deafness that is characterized by prelingual onset with severe to profound, stable hearing loss and has material basis in mutation in the STRC gene on chromosome 15q15.
Identifier: DOID:0110471
Synonyms: autosomal recessive deafness 16; AUTOSOMAL RECESSIVE NONSYNDROMIC HEARING LOSS 16; DFNB16; STRC-RELATED CONDITION; STRC-RELATED DISORDERS
Parent terms: is a autosomal recessive nonsyndromic deafness
Evidence codes: IEA electronic annotation

Associated genes (1):
- strc.L (stereocilin L homeolog): implicated via orthology, IEA based on STRC (Hsa)
